25049417
Homo sapiens, miEAA, miRBase Pubmed precursor

microRNAs (7):
- hsa-mir-9898
- hsa-mir-9899
- hsa-mir-9900
- hsa-mir-9901
- hsa-mir-9902-1
- hsa-mir-9902-2
- hsa-mir-9903
